Organism: Mus musculus
Source: MSigDB 2026.2.Mm, GO biological process

Members (11):
- Il12a (interleukin 12a)
- Hsph1 (heat shock 105kDa/110kDa protein 1)
- Il12rb2 (interleukin 12 receptor, beta 2)
- Rasal3 (RAS protein activator like 3)
- Il18 (interleukin 18)
- Cd1d1 (CD1d1 antigen)
- Il23a (interleukin 23, alpha subunit p19)
- Il12rb1 (interleukin 12 receptor, beta 1)
- Jak2 (Janus kinase 2)
- Il12b (interleukin 12b)
- Tyk2 (tyrosine kinase 2)

Gene list: GOBP_POSITIVE_REGULATION_OF_NK_T_CELL_ACTIVATION
positive regulation of NK T cell activation
Exact source: GO:0051135
